microRNA: gga-miR-2127
Species: Gallus gallus
Database: miRDB v6.0
Method: targets predicted by MirTarget, scored from 50 to 100; a score above 80 is most likely real

Predicted targets, score 80 to 90 (94):
- SEPTIN4 (septin 4)
- SAMD10 (sterile alpha motif domain containing 10)
- PRDM16 (PR/SET domain 16)
- PERPB (p53 apoptosis effector related to PMP22 B)
- LHX9 (LIM homeobox 9)
- ACVR2A (activin A receptor type 2A)
- MMP15 (matrix metallopeptidase 15)
- CACNA1E (calcium voltage-gated channel subunit alpha1 E)
- LZTS2 (leucine zipper tumor suppressor 2)
- PITX3 (paired like homeodomain 3)
- CYP2AB5 (cytochrome P450, family 2, subfamily AB, polypeptide 5)
- KIAA0513 (KIAA0513)
- SLC22A23 (solute carrier family 22 member 23)
- SNAP23 (synaptosome associated protein 23)
- SYNGR1 (synaptogyrin 1)
- SNCB (synuclein beta)
- MTSS1L (MTSS1L, I-BAR domain containing)
- BAIAP2L2 (BAI1 associated protein 2 like 2)
- YWHAE (tyrosine 3-monooxygenase/tryptophan 5-monooxygenase activation protein epsilon)
- ADRA2B (adrenoceptor alpha 2B)
- RAB3IL1 (RAB3A interacting protein like 1)
- MICALL1 (MICAL like 1)
- BICDL1 (BICD family like cargo adaptor 1)
- TMEM252 (transmembrane protein 252)
- SHC1 (SHC adaptor protein 1)
- UBE4B (ubiquitination factor E4B)
- TOB2 (transducer of ERBB2, 2)
- HOXC12 (homeobox C12)
- NEURL1 (neuralized E3 ubiquitin protein ligase 1)
- PLK3 (polo like kinase 3)
- SMARCD1 (SWI/SNF related, matrix associated, actin dependent regulator of chromatin, subfamily d, member 1)
- NOS1 (nitric oxide synthase 1)
- DAAM1 (dishevelled associated activator of morphogenesis 1)
- MNX1 (motor neuron and pancreas homeobox 1)
- FAM26E (family with sequence similarity 26 member E)
- MAP3K20 (mitogen-activated protein kinase kinase kinase 20)
- TRIM47 (tripartite motif containing 47)
- DUSP8 (dual specificity phosphatase 8)
- LYG4 (lysozyme g4)
- DTX4 (deltex E3 ubiquitin ligase 4)
- RFLNA (refilin A)
- CYTH4 (cytohesin 4)
- NKX2-1 (NK2 homeobox 1)
- DDAH1 (dimethylarginine dimethylaminohydrolase 1)
- DUSP26 (dual specificity phosphatase 26)
- ATG14 (autophagy related 14)
- FOXK1 (forkhead box K1)
- STRN (striatin)
- SNTA1 (syntrophin alpha 1)
- CASKIN1 (CASK interacting protein 1)
- CSMD2 (CUB and Sushi multiple domains 2)
- CSNK1G1 (casein kinase 1 gamma 1)
- SYNGR2 (synaptogyrin 2)
- NAA16 (N(alpha)-acetyltransferase 16, NatA auxiliary subunit)
- MGAT3 (beta-1,4-mannosyl-glycoprotein 4-beta-N-acetylglucosaminyltransferase)
- ZDHHC23 (zinc finger DHHC-type containing 23)
- MAP1B (microtubule associated protein 1B)
- CNGA2 (cyclic nucleotide gated channel subunit alpha 2)
- RIMS3 (regulating synaptic membrane exocytosis 3)
- ATXN1 (ataxin 1)
- TMLHE (trimethyllysine hydroxylase, epsilon)
- CREB3L2 (cAMP responsive element binding protein 3 like 2)
- TMEM59L (transmembrane protein 59 like)
- MMP16 (matrix metallopeptidase 16)
- DAB2IP (DAB2 interacting protein)
- TRA2A (transformer 2 alpha homolog)
- GRM2 (glutamate metabotropic receptor 2)
- FKBP1B (FK506 binding protein 1B)
- SLC4A8 (solute carrier family 4 member 8)
- AFDN (afadin, adherens junction formation factor)
- CCDC9B (CCDC9B coiled-coil domain containing 9B)
- BRF2 (BRF2 RNA polymerase III transcription initiation factor subunit)
- LIF (leukemia inhibitory factor)
- DUSP27 (dual specificity phosphatase 27 (putative))
- MGME1 (mitochondrial genome maintenance exonuclease 1)
- UBE2V1 (ubiquitin conjugating enzyme E2 V1)
- MBOAT2 (membrane bound O-acyltransferase domain containing 2)
- CCDC149 (coiled-coil domain containing 149)
- ITGA3 (integrin subunit alpha 3)
- GAP43 (growth associated protein 43)
- SSBP3 (single stranded DNA binding protein 3)
- WASF1 (WAS protein family member 1)
- HEYL (hes related family bHLH transcription factor with YRPW motif like)
- KIF13B (kinesin family member 13B)
- UBFD1 (ubiquitin family domain containing 1)
- MYO1D (myosin ID)
- MYO7A (myosin VIIA)
- ZHX3 (zinc fingers and homeoboxes 3)
- RNF44 (ring finger protein 44)
- ARHGAP33 (Rho GTPase activating protein 33)
- ATP8A2 (ATPase phospholipid transporting 8A2)
- SH3BP4 (SH3 domain binding protein 4)
- MAP1S (microtubule associated protein 1S)
- TSC22D1 (TSC22 domain family member 1)

Predicted targets, score 90 to 100 (43):
- ADGRA2 (adhesion G protein-coupled receptor A2)
- SDK1 (sidekick cell adhesion molecule 1)
- STMN4 (stathmin 4)
- NTRK3 (neurotrophic receptor tyrosine kinase 3)
- ONECUT2 (one cut homeobox 2)
- IQSEC3 (IQ motif and Sec7 domain 3)
- GRIN1 (glutamate ionotropic receptor NMDA type subunit 1)
- FAM168A (family with sequence similarity 168 member A)
- LZTS1 (leucine zipper tumor suppressor 1)
- LOC430433 (proto-oncogene Mas-like)
- RAD54L2 (RAD54-like 2 (S. cerevisiae))
- SOX12 (SRY-box 12)
- HOXB3 (homeobox B3)
- PTMA (prothymosin, alpha)
- ZFP91 (ZFP91 ZFP91 zinc finger protein)
- RPH3AL (rabphilin 3A-like (without C2 domains))
- KDM2A (lysine (K)-specific demethylase 2A)
- LOC100859276 (RNA-binding protein 4B)
- ADGRL3 (adhesion G protein-coupled receptor L3)
- BACE1 (beta-secretase 1)
- SOGA1 (suppressor of glucose, autophagy associated 1)
- UBQLN4 (ubiquilin 4)
- MKNK2 (MAPK interacting serine/threonine kinase 2)
- CYP2W1 (cytochrome P450 family 2 subfamily W member 1)
- IDH3A (isocitrate dehydrogenase 3 (NAD(+)) alpha)
- ARHGDIA (Rho GDP dissociation inhibitor alpha)
- ATP6V0A2 (ATPase H+ transporting V0 subunit a2)
- TRIO (trio Rho guanine nucleotide exchange factor)
- FAM60A (family with sequence similarity 60 member A)
- JADE2 (jade family PHD finger 2)
- RBFOX2 (RNA binding fox-1 homolog 2)
- PIANP (PILR alpha associated neural protein)
- RNF126 (ring finger protein 126)
- POU2F1 (POU class 2 homeobox 1)
- WRN (Werner syndrome RecQ like helicase)
- STRA6 (stimulated by retinoic acid 6)
- FBXW7 (F-box and WD repeat domain containing 7)
- ADD1 (adducin 1)
- SIN3A (SIN3 transcription regulator family member A)
- SPRED2 (sprouty related EVH1 domain containing 2)
- PIP5K1A (phosphatidylinositol-4-phosphate 5-kinase type 1 alpha)
- SPRY4 (sprouty RTK signaling antagonist 4)
- ETV6 (ETS variant 6)

Transcript models since retired from RefSeq, score 80 or more (109):
- XM_003640755
- XM_003642212
- XM_003642485
- XM_004938115
- XM_004940308
- XM_004940309
- XM_004941619
- XM_004941621
- XM_004946512
- XM_004946702
- XM_004946704
- XM_004947117
- XM_004947452
- XM_004947583
- XM_004948266
- XM_015272625
- XM_015275303
- XM_015275962
- XM_015275963
- XM_015275967
- XM_015276011
- XM_015276195
- XM_015276196
- XM_015276197
- XM_015276198
- XM_015276199
- XM_015276200
- XM_015276201
- XM_015276449
- XM_015276456
- XM_015276750
- XM_015276761
- XM_015277228
- XM_015277230
- XM_015277231
- XM_015278282
- XM_015278284
- XM_015278809
- XM_015278819
- XM_015278850
- XM_015278856
- XM_015278857
- XM_015279208
- XM_015279211
- XM_015279212
- XM_015279352
- XM_015280882
- XM_015281002
- XM_015281003
- XM_015281004
- XM_015283467
- XM_015283933
- XM_015284570
- XM_015284949
- XM_015285179
- XM_015285185
- XM_015285194
- XM_015285774
- XM_015285775
- XM_015287273
- XM_015287962
- XM_015287979
- XM_015288009
- XM_015288046
- XM_015288060
- XM_015288062
- XM_015288065
- XM_015288075
- XM_015288085
- XM_015288648
- XM_015288758
- XM_015289604
- XM_015290252
- XM_015291982
- XM_015293508
- XM_015293802
- XM_015294102
- XM_015294103
- XM_015294105
- XM_015294455
- XM_015294457
- XM_015294874
- XM_015294875
- XM_015296119
- XM_015296314
- XM_015296623
- XM_015297432
- XM_015297713
- XM_015297840
- XM_015298004
- XM_015298349
- XM_015298488
- XM_015298490
- XM_015298491
- XM_015298675
- XM_015299284
- XM_015299426
- XM_015299428
- XM_015299431
- XM_015300383
- XM_015300384
- XM_015301489
- XM_413947
- XM_415281
- XM_416971
- XM_420736
- XM_425293
- XM_425711
- XM_426708
